juvenile-onset Steinert myotonic dystrophy
Homo sapiens, GenCC gene-disease validity submissions

Identifier: MONDO:0035648

Genes (1):
- DMPK (DM1 protein kinase): supportive (autosomal dominant, Orphanet) PMID:31326502
